ribose-5-phosphate isomerase activity
Arabidopsis thaliana, Gene Ontology annotations

Catalysis of the reaction: aldehydo-D-ribose 5-phosphate = D-ribulose 5-phosphate.

Identifier: GO:0004751
Synonyms: 5-phosphoribose isomerase activity; D-ribose 5-phosphate isomerase activity; D-ribose-5-phosphate aldose-ketose-isomerase activity; D-ribose-5-phosphate ketol-isomerase activity; pentose phosphate isomerase (PPI); phosphopentoseisomerase activity
Parent terms: is a intramolecular oxidoreductase activity, interconverting aldoses and ketoses
Aspect: molecular function
Evidence codes: IBA biological aspect of ancestor; IDA direct assay; IEA electronic annotation

Genes annotated directly (4):
- AT5G44520 (NagB/RpiA/CoA transferase-like superfamily protein): enables, IEA; IBA
- EMB3119 (Ribose 5-phosphate isomerase, type A protein): enables, IEA; IBA
- RPI2 (ribose-5-phosphate isomerase 2): enables, IDA PMID:19744161; IEA; IBA
- RSW10 (Ribose 5-phosphate isomerase, type A protein): enables, IEA; IBA
